# sensory perception of sound (GO:0007605)

Organism: Mus musculus
Source: miEAA, GO Annotations indirect mature

microRNAs (245):
mmu-let-7a-5p, mmu-let-7b-5p, mmu-let-7c-5p, mmu-let-7d-5p, mmu-let-7e-5p, mmu-let-7f-5p, mmu-let-7g-5p, mmu-let-7i-5p, mmu-miR-101a-3p, mmu-miR-101b-3p, mmu-miR-105, mmu-miR-10a-5p, mmu-miR-10b-5p, mmu-miR-1192, mmu-miR-1195, mmu-miR-1197-3p, mmu-miR-122-5p, mmu-miR-124-3p, mmu-miR-124-5p, mmu-miR-128-3p, mmu-miR-129-1-3p, mmu-miR-129-2-3p, mmu-miR-129-5p, mmu-miR-1306-5p, mmu-miR-134-5p,
mmu-miR-136-5p, mmu-miR-138-5p, mmu-miR-139-3p, mmu-miR-144-3p, mmu-miR-145a-5p, mmu-miR-148a-3p, mmu-miR-148b-3p, mmu-miR-149-5p, mmu-miR-150-5p, mmu-miR-152-3p, mmu-miR-153-3p, mmu-miR-155-5p, mmu-miR-15a-5p, mmu-miR-17-5p, mmu-miR-181a-5p, mmu-miR-181b-5p, mmu-miR-182-5p, mmu-miR-184-3p, mmu-miR-1843a-5p, mmu-miR-185-5p, mmu-miR-186-5p, mmu-miR-1894-5p, mmu-miR-1896, mmu-miR-1897-5p, mmu-miR-190a-5p,
mmu-miR-190b-5p, mmu-miR-1927, mmu-miR-1933-3p, mmu-miR-1947-5p, mmu-miR-1958, mmu-miR-1960, mmu-miR-1961, mmu-miR-1964-5p, mmu-miR-199a-3p, mmu-miR-199a-5p, mmu-miR-19a-3p, mmu-miR-19b-3p, mmu-miR-1b-5p, mmu-miR-200c-3p, mmu-miR-204-5p, mmu-miR-205-5p, mmu-miR-211-5p, mmu-miR-212-5p, mmu-miR-214-3p, mmu-miR-21a-5p, mmu-miR-221-3p, mmu-miR-222-3p, mmu-miR-223-3p, mmu-miR-23a-3p, mmu-miR-24-3p,
mmu-miR-26a-5p, mmu-miR-26b-5p, mmu-miR-28a-5p, mmu-miR-290a-5p, mmu-miR-291a-3p, mmu-miR-292a-5p, mmu-miR-294-3p, mmu-miR-295-3p, mmu-miR-297a-5p, mmu-miR-297b-3p, mmu-miR-297b-5p, mmu-miR-297c-3p, mmu-miR-297c-5p, mmu-miR-298-5p, mmu-miR-29a-3p, mmu-miR-29b-3p, mmu-miR-301b-3p, mmu-miR-302a-3p, mmu-miR-302b-3p, mmu-miR-302c-3p, mmu-miR-302d-3p, mmu-miR-3057-5p, mmu-miR-3058-5p, mmu-miR-3064-5p, mmu-miR-3065-5p,
mmu-miR-3069-5p, mmu-miR-3071-5p, mmu-miR-3074-2-3p, mmu-miR-3074-5p, mmu-miR-3076-5p, mmu-miR-3079-5p, mmu-miR-3082-5p, mmu-miR-3085-3p, mmu-miR-3087-3p, mmu-miR-3089-5p, mmu-miR-3097-3p, mmu-miR-3098-5p, mmu-miR-30e-5p, mmu-miR-31-5p, mmu-miR-3101-5p, mmu-miR-3103-3p, mmu-miR-3105-3p, mmu-miR-3109-3p, mmu-miR-3110-5p, mmu-miR-323-3p, mmu-miR-324-3p, mmu-miR-324-5p, mmu-miR-325-3p, mmu-miR-329-3p, mmu-miR-335-3p,
mmu-miR-339-5p, mmu-miR-340-5p, mmu-miR-343, mmu-miR-344b-3p, mmu-miR-344d-3p, mmu-miR-344e-3p, mmu-miR-345-3p, mmu-miR-3470b, mmu-miR-3473a, mmu-miR-3473b, mmu-miR-3473c, mmu-miR-3473d, mmu-miR-3475-3p, mmu-miR-34a-5p, mmu-miR-34b-5p, mmu-miR-34c-5p, mmu-miR-3572-3p, mmu-miR-362-3p, mmu-miR-362-5p, mmu-miR-369-3p, mmu-miR-370-3p, mmu-miR-374b-5p, mmu-miR-377-3p, mmu-miR-384-3p, mmu-miR-410-3p,
mmu-miR-411-5p, mmu-miR-425-5p, mmu-miR-448-3p, mmu-miR-449a-5p, mmu-miR-449b, mmu-miR-449c-5p, mmu-miR-450b-3p, mmu-miR-451a, mmu-miR-465a-5p, mmu-miR-465b-5p, mmu-miR-465c-5p, mmu-miR-466a-3p, mmu-miR-466b-3p, mmu-miR-466c-3p, mmu-miR-466d-3p, mmu-miR-466d-5p, mmu-miR-466e-3p, mmu-miR-466f-3p, mmu-miR-466g, mmu-miR-466i-3p, mmu-miR-466i-5p, mmu-miR-466k, mmu-miR-466l-3p, mmu-miR-466l-5p, mmu-miR-466m-3p,
mmu-miR-466n-3p, mmu-miR-466o-3p, mmu-miR-466p-3p, mmu-miR-466q, mmu-miR-467b-3p, mmu-miR-467c-3p, mmu-miR-467d-3p, mmu-miR-467e-3p, mmu-miR-467f, mmu-miR-467g, mmu-miR-471-3p, mmu-miR-488-3p, mmu-miR-489-3p, mmu-miR-490-5p, mmu-miR-495-3p, mmu-miR-503-5p, mmu-miR-509-5p, mmu-miR-5101, mmu-miR-511-5p, mmu-miR-5114, mmu-miR-5119, mmu-miR-5125, mmu-miR-5127, mmu-miR-5128, mmu-miR-5133,
mmu-miR-532-3p, mmu-miR-532-5p, mmu-miR-539-5p, mmu-miR-541-5p, mmu-miR-547-3p, mmu-miR-568, mmu-miR-615-5p, mmu-miR-654-3p, mmu-miR-668-3p, mmu-miR-669b-5p, mmu-miR-669c-3p, mmu-miR-669d-5p, mmu-miR-669f-3p, mmu-miR-669i, mmu-miR-669j, mmu-miR-669m-3p, mmu-miR-672-5p, mmu-miR-674-5p, mmu-miR-686, mmu-miR-687, mmu-miR-690, mmu-miR-6902-3p, mmu-miR-6908-3p, mmu-miR-691, mmu-miR-692,
mmu-miR-694, mmu-miR-7013-3p, mmu-miR-706, mmu-miR-708-5p, mmu-miR-709, mmu-miR-712-5p, mmu-miR-713, mmu-miR-717, mmu-miR-7217-5p, mmu-miR-743a-3p, mmu-miR-743b-3p, mmu-miR-758-3p, mmu-miR-759, mmu-miR-7a-5p, mmu-miR-7b-5p, mmu-miR-802-5p, mmu-miR-882, mmu-miR-9-5p, mmu-miR-96-5p, mmu-miR-98-5p
